# Mycosis fungoides

Organism: Homo sapiens
Source: Enrichr library Rare Diseases AutoRIF ARCHS4 Predictions
Set type: genes associated with a disease
Resource: https://amp.pharm.mssm.edu/geneshot/

Genes (200):
ACAP1 ADA2 ADAM8 ADCY7 ADGRE5 ADORA2A ADPRH AKNA AOAH APBB1IP APOBR APOL3 ARAP1 ARHGAP25 ARHGAP27 ARHGAP30 ARHGAP4 ARHGAP45 ARHGAP9 ARHGEF1 ARID5A ARPC1B ARRB2 BCL3 CARD11
CARMIL2 CCDC88B CCR1 CCR5 CD274 CD37 CD3E CD4 CD40 CD48 CD53 CDC42SE1 CORO1A CORO7 CSF2RB CSK CTSZ CYBA CYBC1 CYTH1 CYTH4 DEF6 DENND1C DHX58 DOCK2
DOCK8 DUSP2 EFHD2 EHD1 ELF4 ELL ETS1 FERMT3 FMNL1 FNBP1 GBP2 GMIP GNAI2 GPR132 GPSM3 GRK2 HCK HCLS1 HELZ2 HLA-A HLA-B HLA-C HLA-DPB1 HLA-DRB1 HLA-E
IFI16 IFI35 IKZF1 IL10RA IL16 IL2RG IL4R IRF1 IRF5 IRF7 IRF9 ISG20 ITGAX JAK3 KLF13 LAPTM5 LCP1 LCP2 LGALS9 LILRB1 LILRB2 LILRB3 LILRB4 LIMD2 LITAF
LPXN LSP1 LY75 LYN MAN2B1 MAP4K1 MGAT1 MOB3A MX1 MX2 MYO1G MYO9B NCF1 NCF1B NCF1C NCF2 NCKAP1L NFKB1 NFKB2 NFKBIE NINJ1 NLRC5 NOD2 OAS1 OAS2
OGFR OSCAR PARP10 PARP12 PARVG PIK3AP1 PIK3CD PIK3R5 PILRA PLCB2 PLEKHO1 PLEKHO2 PPM1M PPP1R18 PRKCD PSD4 PTK2B PTPN6 PTPRC RAC2 RAPGEF1 RASAL3 RASSF5 RELB RFTN1
RHOG RIN3 RNF19B RPS6KA1 RUNX3 SASH3 SBNO2 SECTM1 SELPLG SH3BP1 SIGLEC9 SIPA1 SLAMF1 SLAMF7 SLC15A3 SMAP2 SOCS1 SP110 SPI1 SQOR STAT5A STAT6 STX11 STXBP2 SUN2
TAGAP TAP1 TBC1D10C TCIRG1 TFEB TGFB1 THEMIS2 TMC6 TMC8 TNFAIP2 TNFAIP8 TNFRSF14 TNFRSF1B TNIP1 TRAF1 TRIM22 TYK2 TYMP UNC93B1 VASP VAV1 WAS WIPF1 XXBAC-BPG246D15.9 ZC3H12A
